# chlorophyll a

Organism: Homo sapiens
Source: DSigDB
Evidence: text mining of abstracts

Genes named with it (60):
- ABCA1 (ATP binding cassette subfamily A member 1): PMID 22274653, 21477122, 21115661, 20007444, 24267661, 22447966
- ACACA (acetyl-CoA carboxylase alpha): PMID 22805809, 22846334, 25038474, 24837357, 23239372, 23391283
- AKR1B1 (aldo-keto reductase family 1 member B): PMID 19906890, 19811926, 22391010, 20960122, 23391283
- APEX1 (apurinic/apyrimidinic endodeoxyribonuclease 1): PMID 20446007, 20363501, 24275594, 24765858, 21246815, 22417798
- ARSD (arylsulfatase D): PMID 20827981, 21800599, 21284192, 24159876, 22827073, 20496693
- ATP1B1 (ATPase Na+/K+ transporting subunit beta 1): PMID 24929546, 19864261, 23940041, 22372406, 23177088, 22281027
- ATP8A2 (ATPase phospholipid transporting 8A2): PMID 20397185, 21175638, 20490542, 23157255, 20066494, 24352551
- AURKB (aurora kinase B): PMID 23086301, 20230505, 21643752, 24895757, 21799034, 24591719
- BBS9 (Bardet-Biedl syndrome 9): PMID 22420988, 24645476, 20400946, 19850924, 24576761, 22656126
- BFSP2 (beaded filament structural protein 2): PMID 20394099, 20153291, 20488160, 23595278, 23024802, 23537277
- CFB (complement factor B): PMID 21774315, 21137327, 21186734, 24065972, 20231962, 23173451
- DDB1 (damage specific DNA binding protein 1): PMID 20566564, 23948801, 23073016, 19921247, 19921247, 23450167
- DECR1 (2,4-dienoyl-CoA reductase 1): PMID 21678944, 24991417, 24352551, 23289852, 22573443, 24463053
- DET1 (DET1 partner of COP1 E3 ubiquitin ligase): PMID 22908040, 22908040, 19921247, 19921247, 23450167
- ETF1 (eukaryotic translation termination factor 1): PMID 22067051, 21136294, 24372483, 24372483, 24393105, 24047645
- GPX1 (glutathione peroxidase 1): PMID 21656054, 24648102, 24323250, 24581803, 21167020, 23250542
- HMBS (hydroxymethylbilane synthase): PMID 23308205, 23308205, 23192030, 23192030, 23192030, 24614245
- HMOX1 (heme oxygenase 1): PMID 24043333, 22886388, 20708206, 22419743, 21051062, 21051062
- HPD (4-hydroxyphenylpyruvate dioxygenase): PMID 22228180, 21511810, 20374537, 23893910, 23820553, 23266282
- HSD17B6 (hydroxysteroid 17-beta dehydrogenase 6): PMID 21295993, 21981015, 21678944, 20338950, 23053961, 21473046
- HSPA4 (heat shock protein family A (Hsp70) member 4): PMID 20427024, 21051454, 21732077, 24415294, 23646175, 22841624
- ISYNA1 (inositol-3-phosphate synthase 1): PMID 24791418, 22765302, 23418559, 20627450, 20708206
- JUP (junction plakoglobin): PMID 24484964, 20462003, 24491798, 21660532, 21741262, 21478030
- LINC01194 (long independently transcribed non-coding RNA 1194): PMID 24554838, 24138407, 22488355, 23334939, 22226037
- LNPEP (leucyl and cystinyl aminopeptidase): PMID 24772951, 21328947, 24196985, 24291586, 24228391, 24615101
- ME3 (malic enzyme 3): PMID 20825576, 24959829, 22317786, 20113435, 24586886, 24453164
- MINDY3 (MINDY lysine 48 deubiquitinase 3): PMID 21702222, 22645501, 24127518, 24799563, 23961235, 19683362
- MPO (myeloperoxidase): PMID 22231229, 25038670, 23561174, 22489478, 22806732, 21668603
- NDUFA5 (NADH:ubiquinone oxidoreductase subunit A5): PMID 21278308, 22324908, 21732077, 22747551, 22862786, 23357190
- NLRP1 (NLR family pyrin domain containing 1): PMID 22809508, 20113437, 22930749, 24427285, 24951508, 21188588
- NOC2L (NOC2 like nucleolar associated transcriptional repressor): PMID 19908152, 22827058, 20696654, 20545166, 21164758, 22467501
- OPTN (optineurin): PMID 24721391, 20532996, 22473793, 24099011, 24066944
- PAH (phenylalanine hydroxylase): PMID 24912240, 23122731, 21598775, 24793324, 24637130, 20734616
- PCK2 (phosphoenolpyruvate carboxykinase 2, mitochondrial): PMID 20653898, 23221610, 21511990, 20693408, 21455705, 21741262
- PDXP (pyridoxal phosphatase): PMID 23962806, 21051454, 24367020, 21926206, 22841624, 23984351
- PGP (phosphoglycolate phosphatase): PMID 22933614, 22742535, 24969051, 24253565, 23553337
- PHETA1 (PH domain containing endocytic trafficking adaptor 1): PMID 24633338, 20681655, 19726181, 21908473, 22623494
- PLXNA3 (plexin A3): PMID 23479879, 21360993, 22452392, 22319883, 24456166, 20391720
- POMC (proopiomelanocortin): PMID 23745387, 22260845, 23071299, 24374588, 23947023, 22102166
- PPT1 (palmitoyl-protein thioesterase 1): PMID 24494518, 24275594, 22304244, 20154096, 24669667, 23686471
- PR@: PMID 21704373, 22489478, 19937312, 22704214, 22090028, 22582099
- PRDX2 (peroxiredoxin 2): PMID 21967056, 23979931, 21668606, 21663998, 23900946, 24868464
- PRDX5 (peroxiredoxin 5): PMID 20417532, 24065975, 21456578, 23569108, 21624977
- PSEN2 (presenilin 2): PMID 21419191, 21393013, 23157254, 23670216, 22103567, 22253915
- REXO1L1P (REXO1 like 1, pseudogene): PMID 20002327, 21247658, 21051454, 24359631, 23551883, 21166344
- ROS1 (ROS proto-oncogene 1, receptor tyrosine kinase): PMID 21421396, 23707950, 23051937, 20540119, 24459668, 22797055
- SHCBP1 (SHC binding and spindle associated 1): PMID 21442891, 24369649, 20740294, 22557996, 21373183, 22891982
- SLC12A2 (solute carrier family 12 member 2): PMID 22816620, 23045707, 23045706, 24625498, 24591719
- SLC25A16 (solute carrier family 25 member 16): PMID 20394281, 25095361, 25049457, 23803653, 21209856, 23534344
- SLC25A20 (solute carrier family 25 member 20): PMID 21663648, 20560325, 21361006, 22007454, 21541849, 21138065
- SLC52A2 (solute carrier family 52 member 2): PMID 22419759, 23188293, 23668117, 21812287, 20882331, 24848197
- SLC7A1 (solute carrier family 7 member 1): PMID 23479880, 21443007, 22619973, 22301166, 21964550, 22914913
- SMAD4 (SMAD family member 4): PMID 20730564, 23177088, 20840840, 21598765, 24681755, 20417984
- SNRPB (small nuclear ribonucleoprotein polypeptides B and B1): PMID 22519109, 23522605, 20547057, 25026585, 24579528, 25055674
- SOD1 (superoxide dismutase 1): PMID 20575378, 21443007, 22619973, 22192718, 25095361, 21842635
- SPX (spexin hormone): PMID 21820756, 19962955, 22279919, 24291157, 24194825, 20545147
- TAS2R62P (taste 2 receptor member 62, pseudogene): PMID 23065335, 20359461, 21155543, 20359245, 22134781, 23196877
- TRAPPC9 (trafficking protein particle complex subunit 9): PMID 23261264, 22990407, 21689410, 21689410, 23955090, 23479414
- TXN (thioredoxin): PMID 19902380, 24065975, 21456578, 23190083, 24137166, 22057044
- WDTC1 (WD and tetratricopeptide repeats 1): PMID 24303028, 20960204, 20223218, 20357135, 21541849, 21481232
